Organism: Homo sapiens
Source: PathWhiz, Enrichment Map gene sets

Genes (16):
AGL, AMY1C, GBE1, GCK, GPI, GUSB, GYS2, HK2, MGAM, PGM1, PGM2L1, PYGL, SI, UGDH, UGP2, UGT2B11

Pathway: Glycogenosis, Type III. Cori Disease, Debrancher Glycogenosis
Identifier: PW000529
